Organism: Mus musculus
Source: miEAA, NPInter mature

microRNAs (15):
mmu-miR-671-3p, mmu-miR-1903, mmu-miR-501-3p, mmu-miR-692, mmu-miR-365-3p, mmu-miR-691, mmu-miR-448-3p, mmu-miR-125b-2-3p, mmu-miR-669k-3p, mmu-miR-717, mmu-miR-3099-3p, mmu-miR-669h-3p, mmu-miR-92a-2-5p, mmu-miR-130b-3p, mmu-miR-1192

microRNA set: Arrdc3
